Relations of Homo sapiens ADAMTS3 in MSigDB transcription factor motif sets, through Pathway Commons

ADAMTS3 has its expression controlled by ARNT; ATF1; ATF6; E4F1; EGR1; EGR2; EGR3; ETS2; GATA1; MAX; MAZ; MECOM; MEIS1; MYB; MYC; PRRX2; SP3.